ingression involved in gastrulation with mouth forming second
Canis lupus familiaris, Gene Ontology annotations

The migration of individual cells into the embryo involved in deuterostomic gastrulation.

Identifier: GO:0055111
Parent terms: is a cell migration involved in gastrulation; part of gastrulation with mouth forming second
Aspect: biological process
Evidence codes: IEA electronic annotation

Genes annotated directly (1):
- CRB2 (crumbs cell polarity complex component 2): involved in, IEA
